# COPII vesicle coat (GO:0030127)

Organism: Saccharomyces cerevisiae
Source: YeastEnrichr library GO Cellular Component 2018
Set type: genes annotated to a Gene Ontology cellular component

Genes (9):
GRH1, NEL1, SAR1, SEC13, SEC23, SEC24, SEC31, SFB2, SFB3
